Kdm6b
Mus musculus, miEAA, NPInter mature

microRNAs (13):
- mmu-miR-144-3p
- mmu-miR-302c-3p
- mmu-miR-30e-3p
- mmu-miR-302b-3p
- mmu-miR-101b-3p
- mmu-miR-101a-3p
- mmu-miR-350-3p
- mmu-miR-139-3p
- mmu-miR-129-2-3p
- mmu-miR-22-3p
- mmu-miR-30a-3p
- mmu-miR-1903
- mmu-miR-664-3p
